alpha-2C adrenergic receptor binding
Gallus gallus, Gene Ontology annotations

Binding to an alpha-2C adrenergic receptor.

Identifier: GO:0031696
Parent terms: is a adrenergic receptor binding
Aspect: molecular function
Evidence codes: IEA electronic annotation

Genes annotated directly (1):
- ADRA2A (adrenoceptor alpha 2A): enables, IEA
